# glutamate 5-kinase activity

Organism: Candida tropicalis MYA-3404
Source: Gene Ontology annotations
Aspect: molecular function
Evidence codes: IEA electronic annotation

Catalysis of the reaction: L-glutamate + ATP = L-glutamyl 5-phosphate + ADP + H+.

Genes annotated directly (1):
- PRO1 (glutamate 5-kinase): enables, IEA

Identifier: GO:0004349
Parent terms: is a phosphotransferase activity, carboxyl group as acceptor; is a amino acid kinase activity
